Relations of Saccharomyces cerevisiae ORM1 in curated interaction databases, through Pathway Commons

ORM1 interacts with CPT1 (IntAct) [PMID 28183979]; NPR1 (BioGRID) [PMID 23363605]; ORM2 (IntAct/BioGRID) [PMID 20182505, 23363605]; PKP2 (BioGRID) [PMID 16319894]; PTK2 (BioGRID) [PMID 16319894]; SSA1 (IntAct/BioGRID) [PMID 19536198, 22940862]; SSA2 (IntAct/BioGRID) [PMID 19536198, 22940862]; TPK1 (BioGRID) [PMID 16319894].
ORM1 is in a complex with ORM2 (IntAct) [PMID 14681455, 20182505, 23737533].